glycerol-3-phosphatase activity (GO:0043136)
Mus musculus, miEAA, GO Annotations indirect mature

microRNAs (2):
- mmu-miR-743a-3p
- mmu-miR-743b-3p
